positive regulation of early endosome to late endosome transport
Sus scrofa, Gene Ontology annotations

Any process that activates or increases the frequency, rate or extent of early endosome to late endosome transport.

Identifier: GO:2000643
Parent terms: is a positive regulation of intracellular transport; is a regulation of early endosome to late endosome transport
Regulates: positively regulates early endosome to late endosome transport
Aspect: biological process
Evidence codes: IBA biological aspect of ancestor; IEA electronic annotation

Genes annotated directly (7):
- NF2 (NF2, moesin-ezrin-radixin like (MERLIN) tumor suppressor): involved in, IBA
- EZR (ezrin): involved in, IBA; IEA
- RDX (radixin): involved in, IBA
- PTPN23 (protein tyrosine phosphatase non-receptor type 23): involved in, IEA
- RAB21 (RAB21, member RAS oncogene family): involved in, IEA
- MSN (moesin): involved in, IBA
- DAB2 (DAB adaptor protein 2): involved in, IEA
